# EPHA7 (EPH receptor A7)

Organism: Homo sapiens
Source: KEA3, Cheng.PPI library
Content: binding partners compiled by Cheng and colleagues

Interacting proteins (11):
- EPHA2 (EPH receptor A2)
- EPHA3 (EPH receptor A3)
- EFNA3 (ephrin A3)
- ZNF267 (zinc finger protein 267)
- EFNA5 (ephrin A5)
- GNB1 (G protein subunit beta 1)
- EFNA4 (ephrin A4)
- MAP1LC3A (microtubule associated protein 1 light chain 3 alpha)
- AFDN (afadin, adherens junction formation factor)
- EFNA1 (ephrin A1)
- EFNA2 (ephrin A2)
